Organism: Homo sapiens
Source: Harmonizome dataset KEGG Pathways
Set type: pathway
Association: protein-pathway associations from curated pathways
Measurement: association by literature curation

Genes (16):
BCAT1 BCAT2 COASY DPYD DPYS ENPP1 ENPP3 HACL2 PANK1 PANK2 PANK3 PANK4 PPCDC PPCS UPB1 VNN1

Gene list: pantothenate and coa biosynthesis
Link: http://www.genome.jp/kegg/pathway/hsa/hsa00770.html
